genomic imprinting
Xenopus laevis, Gene Ontology annotations

The establishment of epigenetic modifications (imprints) during gametogenesis, and propagation of these imprints during the organism's life. Genomic imprinting leads to an asymmetry between the maternal and paternal alleles and differential expression of the corresponding alleles. This can happen through heterochromatin formation or differential chromatin loop formation.

Identifier: GO:0071514
Synonyms: DNA imprinting; establishment of genomic imprinting; genetic imprinting
Parent terms: is a epigenetic programming of gene expression; part of germ cell development
Aspect: biological process
Evidence codes: ISS sequence or structural similarity

Genes annotated directly (1):
- prmt7.L (protein arginine methyltransferase 7 L homeolog): acts upstream of or within, ISS
